Organism: Xenopus tropicalis
Source: Gene Ontology annotations
Aspect: cellular component
Evidence codes: IBA biological aspect of ancestor; IEA electronic annotation; ISS sequence or structural similarity

Genes annotated directly (6):
- amigo1 (adhesion molecule with Ig-like domain 1): located in, IEA
- atp13a2 (ATPase cation transporting 13A2): located in, IEA
- elovl5 (ELOVL fatty acid elongase 5): located in, ISS
- pi4k2a (phosphatidylinositol 4-kinase type 2 alpha): located in, ISS
- sez6l (seizure related 6 homolog-like): located in, IEA | is active in, IBA
- sez6l2 (seizure related 6 homolog like 2): located in, IEA | is active in, IBA

Genes annotated directly: is active in, IBA (54):
- brinp1 (bone morphogenetic protein/retinoic acid inducible neural-specific 1)
- brinp2 (BMP/retinoic acid inducible neural specific 2)
- brinp3 (bone morphogenetic protein/retinoic acid inducible neural-specific 3)
- cobl (cordon-bleu WH2 repeat protein)
- crh (corticotropin releasing hormone)
- crh.2 (corticotropin releasing hormone gene 2)
- ermn (ermin)
- hsp90aa1 (heat shock protein 90kDa alpha family class A member 1)
- kcna1 (potassium channel, voltage gated shaker related subfamily A, member 1)
- kcnb2 (potassium channel, voltage gated Shab related subfamily B, member 2)
- kcnd1 (potassium channel, voltage gated Shal related subfamily D, member 1)
- kcnd2 (potassium channel, voltage gated Shal related subfamily D, member 2)
- kcnd3 (potassium channel, voltage gated Shal related subfamily D, member 3)
- kcnn1 (potassium channel, calcium activated intermediate/small conductance subfamily N alpha, member 1)
- kcnn2 (potassium channel, calcium activated intermediate/small conductance subfamily N alpha, member 2)
- kcnn3 (potassium calcium-activated channel subfamily N member 3)
- kcnn4 (potassium channel, calcium activated intermediate/small conductance subfamily N alpha, member 4)
- klhl14 (kelch like family member 14)
- kndc1 (kinase non-catalytic C-lobe domain (KIND) containing 1)
- LOC105946696
- LOC108645831
- LOC116408571
- LOC116408943
- LOC116408944
- map1a (microtubule associated protein 1A)
- map1b (microtubule associated protein 1B)
- map1s (microtubule associated protein 1S)
- mast1 (microtubule associated serine/threonine kinase 1)
- mdga1 (MAM domain containing glycosylphosphatidylinositol anchor 1)
- mdga2 (MAM domain containing glycosylphosphatidylinositol anchor 2)
- napepld (N-acyl phosphatidylethanolamine phospholipase D)
- ncam1 (neural cell adhesion molecule 1)
- ncam2 (neural cell adhesion molecule 2)
- nrsn1 (neurensin 1)
- pde1a (phosphodiesterase 1A)
- pde1b (phosphodiesterase 1B)
- pde1c (phosphodiesterase 1C)
- pdyn (prodynorphin)
- penk (proenkephalin)
- pnoc (prepronociceptin)
- ric3 (RIC3 acetylcholine receptor chaperone)
- rufy3 (RUN and FYVE domain containing 3)
- sell (selectin L)
- sez6 (seizure related 6 homolog)
- slc12a2 (solute carrier family 12 member 2)
- snca (synuclein alpha)
- sncb (synuclein beta)
- sncg (synuclein gamma)
- sorbs2 (sorbin and SH3 domain containing 2)
- srd5a1 (steroid-5-alpha-reductase, alpha polypeptide 1 (3-oxo-5 alpha-steroid delta 4-dehydrogenase alpha 1))
- srd5a2 (steroid 5 alpha-reductase 2)
- stau1 (staufen double-stranded RNA binding protein 1)
- strn (striatin)
- strn3 (striatin 3)

Further genes annotated to more specific terms (44):
- adcyap1 (adenylate cyclase activating polypeptide 1 (pituitary))
- atoh1 (atonal bHLH transcription factor 1)
- atoh7 (atonal bHLH transcription factor 7)
- cacna1c (calcium channel, voltage-dependent, L type, alpha 1C subunit)
- cadm2 (cell adhesion molecule 2)
- cdk5r1 (cyclin-dependent kinase 5, regulatory subunit 1 (p35))
- cplx1 (complexin 1)
- cplx2 (complexin 2)
- crmp1 (collapsin response mediator protein 1)
- dbnl (drebrin like)
- dhx36 (DEAH-box helicase 36)
- elavl4 (ELAV like neuron-specific RNA binding protein 4)
- fbxw8 (F-box and WD repeat domain containing 8)
- fchsd1 (FCH and double SH3 domains 1)
- fmr1 (fragile X messenger ribonucleoprotein 1)
- gigyf2 (GRB10 interacting GYF protein 2)
- glra1 (glycine receptor alpha 1)
- kcnb1 (potassium channel, voltage gated Shab related subfamily B, member 1)
- kcnc1 (potassium channel, voltage gated Shaw related subfamily C, member 1)
- kcnc2 (potassium channel, voltage gated Shaw related subfamily C, member 2)
- kcnc4 (potassium channel, voltage gated Shaw related subfamily C, member 4)
- kcnk1 (potassium channel, two pore domain subfamily K, member 1)
- kcnk6 (potassium channel, two pore domain subfamily K, member 6)
- kcnk7 (potassium channel, two pore domain subfamily K, member 7)
- klhl24 (kelch like family member 24)
- LOC100144954 (uncharacterized LOC100144954)
- LOC100497714 (potassium voltage-gated channel subfamily C member 1)
- map2 (microtubule associated protein 2)
- myo1d (myosin ID)
- neurl1 (neuralized E3 ubiquitin protein ligase 1)
- oprm1 (opioid receptor, mu 1)
- ptprd (protein tyrosine phosphatase receptor type D)
- rgs8 (regulator of G-protein signaling 8)
- rtn4r (reticulon 4 receptor)
- rtn4rl1 (reticulon 4 receptor-like 1)
- rtn4rl2 (reticulon 4 receptor like 2)
- scn1b (sodium channel, voltage gated, type I beta subunit)
- shtn1 (shootin 1)
- slc5a7 (solute carrier family 5 (sodium/choline cotransporter), member 7)
- slc6a2 (solute carrier family 6 member 2)
- smn1 (survival of motor neuron 1)
- sorcs2 (sortilin-related VPS10 domain containing receptor 2)
- th2 (tyrosine hydroxylase 2)
- ubxn2a (UBX domain protein 2A)

GO term: neuronal cell body
The portion of a neuron that includes the nucleus, but excludes cell projections such as axons and dendrites.
Identifier: GO:0043025
Synonyms: neuron cell body; neuronal cell soma
Parent terms: is a cell body; part of somatodendritic compartment
Child terms with annotated genes: neuronal cell body membrane (8); axon hillock (1); perikaryon (41)
